phagocyte
Homo sapiens, Harmonizome dataset GeneRIF Biological Term Annotations

A cell, as a white blood cell, that engulfs and consumes foreign material, as microorganisms, and debris. (BRENDA Tissue and Enzyme Source Ontology, BTO_0001044)

Set type: biological term
Association: gene-biological term associations from literature-supported statements describing functions of genes
Measurement: association by literature curation

Genes (31):
- NOX1 (NADPH oxidase 1)
- PLD1 (phospholipase D1)
- NCF1 (neutrophil cytosolic factor 1)
- SCARB1 (scavenger receptor class B member 1)
- PECAM1 (platelet and endothelial cell adhesion molecule 1)
- HMOX1 (heme oxygenase 1)
- S100A8 (S100 calcium binding protein A8)
- APP (amyloid beta precursor protein)
- CYBA (cytochrome b-245 alpha chain)
- MPO (myeloperoxidase)
- SYK (spleen associated tyrosine kinase)
- RAC1 (Rac family small GTPase 1)
- APOH (apolipoprotein H)
- HOXA10 (homeobox A10)
- MBL2 (mannose binding lectin 2)
- NFKB1 (nuclear factor kappa B subunit 1)
- FANCA (FA complementation group A)
- IL21 (interleukin 21)
- TGFB1 (transforming growth factor beta 1)
- FANCC (FA complementation group C)
- CYBB (cytochrome b-245 beta chain)
- NCF1C (neutrophil cytosolic factor 1C (pseudogene))
- SIRPA (signal regulatory protein alpha)
- NRP1 (neuropilin 1)
- S100A9 (S100 calcium binding protein A9)
- NCF2 (neutrophil cytosolic factor 2)
- TLR7 (toll like receptor 7)
- NOX5 (NADPH oxidase 5)
- IL1B (interleukin 1 beta)
- TLR8 (toll like receptor 8)
- SERPINE1 (serpin family E member 1)
